CHD1
Homo sapiens, miEAA, NPInter mature

microRNAs (204):
hsa-miR-100-3p, hsa-miR-101-3p, hsa-miR-103a-2-5p, hsa-miR-107, hsa-miR-1184, hsa-miR-1236-3p, hsa-miR-1237-3p, hsa-miR-124-3p, hsa-miR-1256, hsa-miR-1261, hsa-miR-1267, hsa-miR-1278, hsa-miR-1284, hsa-miR-129-2-3p, hsa-miR-1297, hsa-miR-1299, hsa-miR-1301-3p, hsa-miR-1305, hsa-miR-130a-3p, hsa-miR-130b-3p, hsa-miR-132-3p, hsa-miR-135a-5p, hsa-miR-135b-3p, hsa-miR-136-3p, hsa-miR-137-3p,
hsa-miR-138-2-3p, hsa-miR-145-3p, hsa-miR-1468-5p, hsa-miR-148a-3p, hsa-miR-148b-3p, hsa-miR-149-3p, hsa-miR-152-3p, hsa-miR-153-3p, hsa-miR-15a-3p, hsa-miR-15b-3p, hsa-miR-16-1-3p, hsa-miR-16-2-3p, hsa-miR-1825, hsa-miR-186-3p, hsa-miR-187-3p, hsa-miR-188-3p, hsa-miR-194-5p, hsa-miR-195-3p, hsa-miR-196a-3p, hsa-miR-196b-3p, hsa-miR-199a-3p, hsa-miR-199b-3p, hsa-miR-200b-3p, hsa-miR-200c-3p, hsa-miR-2054,
hsa-miR-20a-3p, hsa-miR-20b-3p, hsa-miR-2117, hsa-miR-212-3p, hsa-miR-219a-2-3p, hsa-miR-221-3p, hsa-miR-223-3p, hsa-miR-224-3p, hsa-miR-26a-2-3p, hsa-miR-26b-3p, hsa-miR-299-3p, hsa-miR-29b-1-5p, hsa-miR-29b-2-5p, hsa-miR-300, hsa-miR-301a-3p, hsa-miR-301b-3p, hsa-miR-302a-3p, hsa-miR-302b-3p, hsa-miR-302d-3p, hsa-miR-3064-5p, hsa-miR-3065-3p, hsa-miR-30a-3p, hsa-miR-30b-3p, hsa-miR-30c-1-3p, hsa-miR-30d-3p,
hsa-miR-30e-3p, hsa-miR-3122, hsa-miR-3133, hsa-miR-3143, hsa-miR-3145-3p, hsa-miR-3147, hsa-miR-3156-5p, hsa-miR-3157-5p, hsa-miR-3163, hsa-miR-3182, hsa-miR-32-3p, hsa-miR-3200-3p, hsa-miR-338-3p, hsa-miR-339-3p, hsa-miR-33a-3p, hsa-miR-33b-3p, hsa-miR-340-3p, hsa-miR-34a-3p, hsa-miR-34b-3p, hsa-miR-34c-3p, hsa-miR-362-3p, hsa-miR-367-3p, hsa-miR-369-3p, hsa-miR-374a-3p, hsa-miR-379-3p,
hsa-miR-381-3p, hsa-miR-410-3p, hsa-miR-424-3p, hsa-miR-4254, hsa-miR-4259, hsa-miR-4261, hsa-miR-4264, hsa-miR-4272, hsa-miR-4275, hsa-miR-4276, hsa-miR-4289, hsa-miR-429, hsa-miR-4295, hsa-miR-4302, hsa-miR-4310, hsa-miR-4311, hsa-miR-4318, hsa-miR-4328, hsa-miR-4465, hsa-miR-449a, hsa-miR-449b-3p, hsa-miR-450b-3p, hsa-miR-452-3p, hsa-miR-454-3p, hsa-miR-455-3p,
hsa-miR-466, hsa-miR-488-3p, hsa-miR-489-3p, hsa-miR-490-3p, hsa-miR-494-3p, hsa-miR-495-3p, hsa-miR-497-3p, hsa-miR-498-5p, hsa-miR-500a-3p, hsa-miR-500b-5p, hsa-miR-501-3p, hsa-miR-502-3p, hsa-miR-506-3p, hsa-miR-508-3p, hsa-miR-513a-3p, hsa-miR-514a-3p, hsa-miR-514b-3p, hsa-miR-517b-3p, hsa-miR-519a-3p, hsa-miR-519b-3p, hsa-miR-519c-3p, hsa-miR-522-3p, hsa-miR-548a-5p, hsa-miR-548b-3p, hsa-miR-548c-3p,
hsa-miR-548d-3p, hsa-miR-548h-5p, hsa-miR-548i, hsa-miR-548j-5p, hsa-miR-548k, hsa-miR-548l, hsa-miR-548n, hsa-miR-548t-5p, hsa-miR-548u, hsa-miR-548w, hsa-miR-551b-3p, hsa-miR-553, hsa-miR-559, hsa-miR-561-3p, hsa-miR-570-3p, hsa-miR-574-3p, hsa-miR-582-3p, hsa-miR-586, hsa-miR-587, hsa-miR-590-3p, hsa-miR-595, hsa-miR-600, hsa-miR-604, hsa-miR-616-3p, hsa-miR-619-3p,
hsa-miR-622, hsa-miR-629-3p, hsa-miR-631, hsa-miR-633, hsa-miR-641, hsa-miR-647, hsa-miR-648, hsa-miR-649, hsa-miR-6504-5p, hsa-miR-656-3p, hsa-miR-659-3p, hsa-miR-664a-3p, hsa-miR-670-3p, hsa-miR-7-1-3p, hsa-miR-7-2-3p, hsa-miR-759, hsa-miR-769-3p, hsa-miR-802, hsa-miR-873-5p, hsa-miR-875-3p, hsa-miR-876-3p, hsa-miR-877-3p, hsa-miR-888-3p, hsa-miR-889-3p, hsa-miR-892a,
hsa-miR-892b, hsa-miR-92a-1-5p, hsa-miR-942-5p, hsa-miR-96-3p
